Cell type: Epicardial progenitor cell, Peripheral blood
Species: Homo sapiens
Database: CellMarker 2.0
Papers: NFATc1+CD31+CD45- circulating multipotent stem cells derived from human endocardium and their therapeutic potential. Biomaterials 2019 (PMID 31865194)
Tissue: Peripheral blood
Condition: normal

Marker genes (1):
- WT1 (WT1 transcription factor): reported as WT-1; experiment (PMID 31865194)
